Set: outer dynein arm assembly
Species: Homo sapiens
Database: Harmonizome dataset GO Biological Process Annotations 2023
Description: The aggregation, arrangement and bonding together of a set of components to form an axonemal dynein outer arm, an outer arm structure present on the outer doublet microtubules of ciliary and flagellar axonemes. (Gene Ontology, GO_0036158)
Link: http://amigo.geneontology.org/amigo/term/GO_0036158
Set type: biological process
Association: gene-biological process associations from curated gene annotations
Measurement: association by literature curation

Genes (22):
- CCDC63 (coiled-coil domain containing 63)
- CLXN (calaxin)
- DNAAF1 (dynein axonemal assembly factor 1)
- DNAAF11 (dynein axonemal assembly factor 11)
- DNAAF19 (dynein axonemal assembly factor 19)
- DNAAF4 (dynein axonemal assembly factor 4)
- DNAAF5 (dynein axonemal assembly factor 5)
- DNAAF6 (dynein axonemal assembly factor 6)
- DNAAF8 (dynein axonemal assembly factor 8)
- DNAH17 (dynein axonemal heavy chain 17)
- DNAH5 (dynein axonemal heavy chain 5)
- DNAH8 (dynein axonemal heavy chain 8)
- DNAI1 (dynein axonemal intermediate chain 1)
- DNAI2 (dynein axonemal intermediate chain 2)
- DNAL1 (dynein axonemal light chain 1)
- LRRC61 (leucine rich repeat containing 61)
- NISCH (nischarin)
- ODAD1 (outer dynein arm docking complex subunit 1)
- ODAD2 (outer dynein arm docking complex subunit 2)
- ODAD3 (outer dynein arm docking complex subunit 3)
- ODAD4 (outer dynein arm docking complex subunit 4)
- ZMYND10 (zinc finger MYND-type containing 10)
